Parkinsonian-pyramidal syndrome ORPHA:171695
Homo sapiens, Enrichr library Orphanet Augmented 2021

Set type: genes associated with a disease
Resource: http://www.orphadata.org/

Genes (102):
- AC079325
- ADGRE3 (adhesion G protein-coupled receptor E3)
- ADGRG3 (adhesion G protein-coupled receptor G3)
- ADIPOR1 (adiponectin receptor 1)
- AHSP (alpha hemoglobin stabilizing protein)
- ALAS2 (5'-aminolevulinate synthase 2)
- AQP10 (aquaporin 10)
- ATP6V1B2 (ATPase H+ transporting V1 subunit B2)
- C11orf21 (chromosome 11 open reading frame 21)
- C3orf86P (chromosome 3 open reading frame 86, pseudogene)
- CA1 (carbonic anhydrase 1)
- CABP5 (calcium binding protein 5)
- CD300LF (CD300 molecule like family member f)
- CEACAM3 (CEA cell adhesion molecule 3)
- CEACAM4 (CEA cell adhesion molecule 4)
- CLC (Charcot-Leyden crystal galectin)
- CLEC12A (C-type lectin domain family 12 member A)
- CLEC12B (C-type lectin domain family 12 member B)
- CLEC1B (C-type lectin domain family 1 member B)
- CLEC4D (C-type lectin domain family 4 member D)
- CMTM2 (CKLF like MARVEL transmembrane domain containing 2)
- CMTM5 (CKLF like MARVEL transmembrane domain containing 5)
- CR1L (complement C3b/C4b receptor 1 like)
- CSF3R (colony stimulating factor 3 receptor)
- CXCR1 (C-X-C motif chemokine receptor 1)
- CXCR2 (C-X-C motif chemokine receptor 2)
- CXCR2P1 (C-X-C motif chemokine receptor 2 pseudogene 1)
- DEFA1 (defensin alpha 1)
- DEFA3 (defensin alpha 3)
- DEFA4 (defensin alpha 4)
- EPB42 (erythrocyte membrane protein band 4.2)
- FBXO7 (F-box protein 7)
- FCER1A (Fc epsilon receptor Ia)
- FCGR3A (Fc gamma receptor IIIa)
- FCGR3B (Fc gamma receptor IIIb)
- FCN1 (ficolin 1)
- FPR1 (formyl peptide receptor 1)
- FPR2 (formyl peptide receptor 2)
- GATA1 (GATA binding protein 1)
- GCA (grancalcin)
- GLT1D1 (glycosyltransferase 1 domain containing 1)
- GMPR (guanosine monophosphate reductase)
- GP9 (glycoprotein IX platelet)
- GRAP2 (GRB2 related adaptor protein 2)
- GYPA (glycophorin A (MNS blood group))
- GYPB (glycophorin B (MNS blood group))
- GYPC (glycophorin C (Gerbich blood group))
- HBA1 (hemoglobin subunit alpha 1)
- HBA2 (hemoglobin subunit alpha 2)
- HBB (hemoglobin subunit beta)
- HBD (hemoglobin subunit delta)
- HBG1 (hemoglobin subunit gamma 1)
- HBG2 (hemoglobin subunit gamma 2)
- HBM (hemoglobin subunit mu)
- HBQ1 (hemoglobin subunit theta 1)
- HEMGN (hemogen)
- IFIT1B (interferon induced protein with tetratricopeptide repeats 1B)
- ITGA2B (integrin subunit alpha 2b)
- KLF1 (KLF transcription factor 1)
- KLRF1 (killer cell lectin like receptor F1)
- LILRA1 (leukocyte immunoglobulin like receptor A1)
- LY6G6F (lymphocyte antigen 6 family member G6F)
- MARCHF2 (membrane associated ring-CH-type finger 2)
- MARCHF8 (membrane associated ring-CH-type finger 8)
- MKRN1 (makorin ring finger protein 1)
- MMP8 (matrix metallopeptidase 8)
- MNDA (myeloid cell nuclear differentiation antigen)
- MPP1 (MAGUK p55 scaffold protein 1)
- MYL4 (myosin light chain 4)
- NCOA4 (nuclear receptor coactivator 4)
- NFE2 (nuclear factor, erythroid 2)
- NPL (N-acetylneuraminate pyruvate lyase)
- OR2W3 (olfactory receptor family 2 subfamily W member 3)
- OR52K3P (olfactory receptor family 52 subfamily K member 3 pseudogene)
- P2RY12 (purinergic receptor P2Y12)
- P2RY13 (purinergic receptor P2Y13)
- PADI4 (peptidyl arginine deiminase 4)
- PF4 (platelet factor 4)
- PF4V1 (platelet factor 4 variant 1)
- PHOSPHO1 (phosphoethanolamine/phosphocholine phosphatase 1)
- PIP4K2A (phosphatidylinositol-5-phosphate 4-kinase type 2 alpha)
- PPBP (pro-platelet basic protein)
- PROK2 (prokineticin 2)
- PTCRA (pre T cell antigen receptor alpha)
- RGS18 (regulator of G protein signaling 18)
- RNASE2 (ribonuclease A family member 2)
- RPL7AP64 (ribosomal protein L7a pseudogene 64)
- S100A12 (S100 calcium binding protein A12)
- SIGLEC5 (sialic acid binding Ig like lectin 5)
- SIGLEC9 (sialic acid binding Ig like lectin 9)
- SIRPB2 (signal regulatory protein beta 2)
- SLC25A37 (solute carrier family 25 member 37)
- SLC4A1 (solute carrier family 4 member 1 (Diego blood group))
- SLFN14 (schlafen family member 14)
- SNCA (synuclein alpha)
- SPTA1 (spectrin alpha, erythrocytic 1)
- STRADB (STE20 related adaptor beta)
- TAL1 (TAL bHLH transcription factor 1, erythroid differentiation factor)
- TREML1 (triggering receptor expressed on myeloid cells like 1)
- TRIM10 (tripartite motif containing 10)
- TRIM58 (tripartite motif containing 58)
- TUBB1 (tubulin beta 1 class VI)
